Transcription factor: TIGD4 (tigger transposable element derived 4)
Species: Homo sapiens
Database: ChEA3, ARCHS4 co-expression library
Content: the 300 genes whose expression follows the factor's most closely across public RNA-seq samples

Co-expressed genes (300):
FAM106DP, OR52E7P, MYCBPAP, CDO1, MSMO1, CBX5, SRP9, PLCH1, WSB1, SPAG16, CDH2, RCN2, HMGCS1, MEGF10, CIMAP3, LRRC9, TMSB15A, HMGN3, TSPAN6, MORF4L1, PFN2, MAGED1, RO60, FZD3, ZNF260,
EFHC1, TMEM67, RFX4, MORN5, IFT81, CNN3, ZNF727, NTN3, FABP7, MORN2, HACD3, TTYH1, MAPK1IP1L, DNALI1, ENAH, CETN2, AKAP14, PCDH15, GNPTG, ST6GALNAC5, MLF1, CFAP91, ZIC2, CFAP206, HYDIN,
CFAP44, DEUP1, SUMO2, CFAP144, NME5, HMGCR, FAM229B, PPP1R42, ZBBX, HDAC2, CCDC138, TMEM47, TMEM232, ARMC3, LIX1, GPM6B, NEK11, BTBD17, TMSB15B, MAP3K19, MAGED4B, IQCK, ZNF770, CT45A11P, HSBP1,
TSPAN3, IDI1, TLN1, CBR4, DNAH7, MORF4L2, MRPL42, RPS15AP3, SSBP2, DZIP3, IGDCC4, HFM1, DAW1, TAS2R64P, RAB5C, DYNC2LI1, FAM171B, LCORL, CLXN, LRRC49, PLAGL1, GSTA4, WNK3, PSAT1, DNAH6,
LRRC40, ZNF254, ADH5, PPP1R9A, RSPH4A, UBE2V2, SRSF6, VWA3A, TMEM231, WDR49, CA14, ZNF677, SYNE2, YWHAQ, MARCKS, HELLS, RFX3, GDPD2, ANXA11, SINHCAF, NUDT11, LDHB, ZNF738, CRISPLD1, KCNT2,
ARRDC3, CC2D2A, SRSF3, ZIC3, DRC1, HNRNPA1, TCEAL7, TP53BP1, PTBP2, DNM2, SPA17, ZNF557, LRRC4C, CSTF3, SRGAP2C, WDR54, PPP1R9B, MAGEH1, AASS, CXADR, MINK1, MYH9, FANK1, EFCAB6, ABHD17A,
ETV1, GET1, BTF3L4, SKP1, TCEAL8, NUDT10, ADGB, CFAP43, OFD1P3Y, KATNBL1, DYNLT2B, DHX40, SALL2, NPHP1, SUN2, CDC20B, CYP51A1, SPAG6, DPCD, CSRP2, TMEM259, WDR1, TLE5, GUCA1A, SEPTIN2,
PDE6A, BBS9, SEM1P1, TDRD3, ODAD2, MGAT1, ATXN7L3, SNCAIP, STAT6, FGFBP3, TEX9, ZMYND10, HDHD2, FAM227A, ABI2, OAZ1, PCDHB2, MARCHF6, EFNA5, SDK2, RBBP4, LAMP1, IL17RD, DNAI7, RNF133,
DNAH10, ANAPC13, GPC6, ZNF286A, EXTL2, MPDZ, ELF4, TEKT1, ALDH7A1, SRP14, MAGED2, NSUN7, BEX4, ARMCX4, CYBA, KIF17, CCNG1, UFSP2, PNMA1, SGCE, SAXO2, MAGED4, BNIP3, DNAAF11, TAAR2,
CIBAR1, GNB2, OR11H6, SUMO1, EHBP1L1, DYNC2H1, TIA1, SGPL1, RMI1, KLHL28, BBS4, BSCL2, MAP7D1, MSN, ETNK1, LRP10, MDH1B, RP1, VBP1, ZKSCAN1, PIEZO1, WDR35, RAB1B, TRIM36, GLI3,
CXXC4, INF2, CFAP47, MYEF2, NAE1, LRRIQ1, OTX2, CAPNS1, NUCB1, DNAH9, SANBR, FEZF1, SKA2, SALL3, MAK, PON2, PKN1, H2AP, ZBTB7B, FNBP1L, JAM2, CFAP70, ARL3, MGAT4B, CCDC160,
SOX11, MOGS, AKT1, ERCC6L2, GRK2, CIC, ZNF418, CEP290, CFAP263, SPEF2, ZNF521, HSPA4L, SYCP1, FANCL, SLIT2, MVP, SLC35F1, N4BP2, IDH1, TEX26, SUPT6H, TMEM68, SBNO2, SLC16A14, CHMP4B
